Gene set: Anterior cingulate area, ventral part, 6a
Species: Mus musculus
Database: Enrichr library Allen Brain Atlas
Set type: genes expressed above or below the brain average in a brain structure
Resource: http://www.brain-map.org/

Up-regulated or higher (301):
Aacs, Adamts16, Adgra1, Adgrf1, Aldh1b1, Ambn, Amhr2, Amigo1, Amt, Ank, Ankrd39, Arhgap25, Arhgap32, Arhgef3, Art3, Asb7, Atl1, Atp6v0c, B3galt1, B3galt2, Bmp3, Brd1, Bsdc1, C12ORF45, C14ORF80,
C19ORF57, C1ORF162, C2ORF44, C4ORF46, C9ORF16, Ccdc124, Ccn2, Cdh11, Cdipt, Cdk13, Cdk5rap1, Cdon, Cel, Cenpi, Cfap251, Chrna2, Chrna5, Chst3, Chsy3, Cldnd1, Cntn1, Col12a1, Col6a6, Cort, Creg2,
Crkl, Csmd1, Cwh43, Cyb5rl, Cyp17a1, Dedd, Dennd5b, Dgcr8, Dip2b, Dkk3, Dlgap4, Doc2a, Dusp7, Dyrk1a, Eef1d, Eif2b5, Eif4g3, Elp1, Ephb6, Eps15, Erbin, Fam131b, Fam163b, Fancd2, Far1,
Fbln2, Fcer1a, Fer, Fmn2, Fosb, Frmpd4, Fxyd5, Fxyd7, Gba2, Gnb1, Gng12, Gpbp1l1, Gpr176, Grik3, Grk3, Grm3, Grm8, Gtf3c4, Hecw2, Hip1r, Hivep1, Hk1, Hs3st2, Htatip2, Ier5,
Igsf21, Imp4, Inppl1, Ipo5, Itga7, Jam3, Jup, Kcnip3, Khdrbs3, KIAA1217, KIAA1462, Klhl21, Kremen1, Krt16, Krt80, Lamc1, Lefty2, Limch1, Lnpep, LOC100506944, Lonp1, Lratd2, Lrp1b, Lrp2, Lss,
Lypd6, Maf1, Magi2, Mall, Map3k5, Mapk11, Mbip, Mettl3, Mical2, Mmp16, Morn1, Mphosph10, Mta2, Mtpn, Myl4, Myo5a, Nanos3, Ndst1, Ndufb9, Neb, Nek6, Nfatc1, Nfix, Nipal3, Nlrp12,
Nptx2, Nr4a1, Nxph3, Oc90, Ogfrl1, Ostm1, Pa2g4, Pak1ip1, Pak6, Pcdha12, Pde1c, Pfkl, Phf5a, Phka2, Pim3, Pip4k2c, Pkp4, Plaur, Ccn3, Pnpla5, Polr2f, Ppid, Ppme1, Ppp1r3g, Ppp2ca,
Ppp3r2, Ppp6r1, Prdm1, Prickle1, Prnp, Prom2, Psd3, Psmb6, Psmc2, Psmd2, Ptgs1, Ptp4a1, Ptp4a3, Ptpn11, Rab1a, Rab26, Rai14, Raph1, Rasal1, Rbbp6, Rbm6, Rell1, Rgs11, Rhbdl3, Ribc2,
Ric8a, Rnasel, Rnf14, Rnf186, Rnpep, Rock2, Rprm, Satb1, Satb2, Scg3, Scn10a, Sdk2, Sec24c, Sema5a, Sema5b, Sla, Septin3, Septin8, Serinc2, Sgtb, Sigirr, Slc15a4, Slc1a2, Slc25a22, Slc35f4,
Slc37a3, Slc49a4, Slc4a10, Slc6a13, Slc8a1, Smap1, Smpd1, Snw1, Sox8, Spock1, Sqle, Srd5a1, Srebf2, Srpx, Srrm4, Ssbp3, Sstr4, St3gal5, St6gal2, Stk11, Strbp, Sulf2, Svop, Syngr1, Syt12,
Tanc2, Tbc1d24, Tbc1d25, Tbr1, Tfr2, Tjap1, Tle4, Tm4sf5, Tmem132a, Tmem196, Tmem50a, Tmem63c, Tmem64, Tox, Trak2, Trim56, Trmt1, Trp53, Trub2, Tsga10, Tubgcp2, Tyro3, Ubap2, Ube2e2, Ube2k,
Ubxn6, Usp37, Vamp3, Vhl, Vip, Vps13a, Vps26b, Vps4b, Wdr1, Wdr35, Whamm, Wipf2, Wnt16, Wwox, Xpo6, Xrn1, Ybx2, Zbtb10, Zbtb12, Zbtb38, Zbtb7b, Zdhhc9, Zfp365, Zfpm2, Zmym2,
Zswim4

Down-regulated or lower (300):
Abcb4 Abcg2 Acap1 Accs Adamtsl4 Adcy4 Adgre1 Adgrg3 Adgrv1 Aga Aldh16a1 Amy2b Angpt1 Ankrd16 Ankrd2 Ankrd35 Aoah Apobr Arhgap17 Arhgap24 Arl9 Ascc3 Asf1b Astl Atad2b
Atp13a4 Atp2c2 Atp8b3 Atpaf2 B4galt4 Baz2b Bcl2l12 Brca1 C12ORF29 C14ORF37 C16ORF92 C3 C5ar1 C6ORF165 C9ORF117 C9ORF89 Cachd1 Calb2 Cpb1 Card9 Carns1 Cbln4 Cby3 Ccdc137 Cckar
Cd8b1 Cdh17 Cdh22 Cela1 Chpt1 Ciao1 Cited1 Clcnka Clec12a Clec4n Clic6 Cmtm3 Cntd1 Col4a2 Col9a2 Commd5 Commd8 Comtd1 Cox10 Cpa1 Crybb1 Cyp2s1 Dbp Dcaf15 Dcdc5
Dennd1b Dhrs9 Dis3l Dmc1 Dnaaf19 Dnajc1 Dnajc5g Dpf2 Dpf3 Dqx1 Ehd4 Eif2ak1 Elmo3 Engase Entpd6 Epha1 Ephx1 Eps15l1 Esyt3 Exosc6 Fam178b Fasl Fbxw10 Fgb Fgd5
Fgl2 Fhit Fign Fkbp10 Fmod Fsd1l Fshb Fzd9 G6pc2 Gal Gbp2 Ghsr Gja5 Gja8 Gldn Glyctk Gmps Gp6 Gpc3 Gpc5 Gpld1 Gpr108 Gpr141 Gpr153 Gpr171
Gpx1 Greb1 H2az2 Hapln2 Haus8 Hesx1 Hlcs Hlx Hnf4g Htr3b Ido1 Ikzf1 Il7r Isl1 Islr Isoc1 Isyna1 Itih2 Jund Kera Klhl1 Kmt5c Lama1 Lca5l Ldoc1
Lgals8 Lim2 Lmbr1l LOC100507656 LOC101929327 Lpin3 Lrrn4 Lrrc18 Lrrc32 Lrrcc1 Lrsam1 Lyg1 Mad1l1 Map3k13 Gck Gckr Mapk12 Marchf3 Marchf8 Mblac2 Mboat1 Mc1r Mcf2 Med31 Megf11
Mex3a MGC50722 Mid1ip1 Mmel1 Mpped2 Mpz Mpzl2 Mrps12 Mybph Myo1f Nat1 Ncr1 Nfkbie Nif3l1 Nlrp5 Nmur2 Nod2 Nsun5 Nup155 Nutf2 Orc3 Pard3 Parp16 Patl2 Patz1
Pcdhb16 Pctp Peg10 Peli3 Pgm3 Phkb Pias3 Pif1 Plpp5 Plscr5 Pnpo Rpa2 Ppcs Prdx6 Prelp Prmt7 Prrg4 Pskh1 Qprt Rasa4 Rbm47 Rcan3 Rec8 Renbp Ret
Retn Ripor3 Rnf135 Rnf170 Rnf222 Romo1 Rspo3 Rspo4 Rxrb Samd4 Scx Sdcbp2 Sdsl Septin6 Slc10a6 Slc22a15 Slc22a5 Slc26a6 Slc27a2 Slc29a1 Slc34a2 Slc39a9 Slc41a3 Slc4a9 Slc7a6os
Slc8a3 Smoc1 Sox21 Spata20 Spo11 Spon2 Spp2 Srpra Ssbp1 St8sia6 Stard10 Sync Sytl3 Tacr3 Taf4b Tarm1 Tas2r139 Tbata Polk Tfap4 Timm50 Tmcc2 Tmco4 Tmem120b Tmem147
Tmem150b Tmem205 Tmem207 Tnfsf13b Tnk1 Lcp1 Traf3ip3 Tram2 Tspan8 Ttc12 Ttll3 Unc13d Vars2 Vpreb3 Wdr18 Zc3h12c Zdhhc20 Zfand5 Zfhx4 Zfp202 Zfp423 Zfp521 Zfp750 ZNF208 Znhit6
